# RNA folding chaperone

Organism: Candidozyma auris
Source: Gene Ontology annotations
Aspect: molecular function
Evidence codes: IEA electronic annotation

Binding to an RNA or an RNA-containing complex to assist the folding process.

Genes annotated directly (1):
- B9J08_003154: enables, IEA

Identifier: GO:0140691
Parent terms: is a molecular_function
